zonula adherens
Homo sapiens, Harmonizome dataset COMPARTMENTS Text-mining Protein Localization Evidence Scores

A cell-cell adherens junction which forms a continuous belt near the apex of epithelial cells. (Gene Ontology, GO_0005915)

Set type: cellular component
Association: protein-cellular component associations from automated text-mining of biomedical literature
Measurement: association by text-mining

Genes (93):
PALS1, CDH1, VCL, JUP, CRB1, TJP1, DSP, PKP2, PLEKHA7, AFDN, CAMSAP3, DSG2, C4B, CDH5, CGN, EXTL1, CDH2, PATJ, LIMA1, PTP4A1, ARVCF, OCLN, GNA12, DSC3, CTNNB1,
MARCHF7, CLDN12, CTNND1, CRB3, AIPL1, TEP1, TMEM43, ECT2, PLS1, DSC2, WASL, SHROOM3, CDH11, CLDN10, KIFC3, VILL, RPGRIP1, ARHGAP5, TNKS2, CDH3, VPS16, PIK3R1, ANKK1, PKP3, BASP1,
SRC, NEXN, TJP2, DLC1, SORBS1, PARD6A, CLDN7, LIN7A, CLMP, CCL8, NECTIN1, PTPRN2, PDE4D, FTL, FTH1, RND3, PTPRD, CTNNA1, ADGRV1, WIPF2, GUCY2D, PTPN12, RAB13, SLC16A1, MARVELD2,
TPM1, THBS1, GPC1, PCDH15, TJP3, F8, AGAP2, ELL, CRX, PTPN11, CDH23, MYH2, TECTA, MYO1B, CLDN1, CTTN, GAD2, EZR
